Disease: common wart
Species: Rattus norvegicus
Database: Rat Genome Database disease ontology annotations
Description: A viral infectious disease that results in infection located in skin, has material basis in human papillomavirus (types 2 and 4). This infection is characterized by a raised wart with roughened surface, most common on hands, but can grow anywhere on the body.
Identifier: DOID:11165
Parent terms: is a Human papillomavirus infectious disease
Evidence codes: ISO sequence orthology

Genes annotated directly (1):
- RT1-Bb (RT1 class II, locus Bb): susceptibility, ISO PMID:15257408
